# Legionnaires' disease

Organism: Rattus norvegicus
Source: Rat Genome Database disease ontology annotations
Evidence codes: ISO sequence orthology

A legionellosis that is characterized by severe form of infection producing pneumonia. Symptoms include fever, chills, and cough.

Genes annotated directly (15):
- Cx3cl1 (C-X3-C motif chemokine ligand 1): ISO PMID:16113250
- Tnfrsf1b (TNF receptor superfamily member 1B): ISO PMID:18838275
- Cxcl6 (C-X-C motif chemokine ligand 6): ISO PMID:11254553
- Ifng (interferon gamma): ISO from CTD PMID:11349020
- Tnfrsf1a (TNF receptor superfamily member 1A): ISO PMID:18838275
- Ada (adenosine deaminase): ISO PMID:9255891
- Tlr5 (toll-like receptor 5): ISO from CTD; ISO from ClinVar; ISO PMID:14623910; 1 more | susceptibility, ISO from OMIM
- Cxcl1 (C-X-C motif chemokine ligand 1): ISO PMID:11254553
- Nod2 (nucleotide-binding oligomerization domain containing 2): ISO PMID:20685341
- Mbl2 (mannose binding lectin 2): susceptibility, ISO PMID:19073229
- Cxcr2 (C-X-C motif chemokine receptor 2): ISO PMID:11254553
- Cxcl2 (C-X-C motif chemokine ligand 2): ISO PMID:11254553
- Tlr9 (toll-like receptor 9): ISO PMID:18426877
- Il18 (interleukin 18): ISO PMID:11083766
- Nod1 (nucleotide-binding oligomerization domain containing 1): ISO PMID:20685341

Identifier: DOID:10457
Synonyms: infection by Legionella pneumophilia; legionella; legionella pneumonia; Legionella pneumophila Infection; Legionella pneumophila Infections; legionnaire's disease
Parent terms: is a legionellosis; is a bacterial pneumonia
